Organism: Caenorhabditis elegans
Source: WormEnrichr library PPI Hubs BioGRID 2018
Set type: interaction partners of the named gene

Genes (10):
prp-4, xrn-2, mec-8, sup-46, asd-2, npl-4.1, vha-8, nova-1, pie-1, rpl-3

Set: F26B1.2
